Organism: Homo sapiens
Source: Harmonizome dataset HMDB Metabolites of Enzymes
Set type: metabolite
Association: protein-metabolite associations by manual literature curation
Measurement: association by literature curation

Genes (34):
PNLIPRP1, DGAT1, CD36, CEL, CPT1B, PNPLA3, MTTP, CPT1A, LIPE, APOB, CETP, MOGAT3, MGLL, MOGAT1, PLB1, DGAT2, LIPG, APOA4, PNPLA4, MOGAT2, APOA1, P4HB, LIPF, APOA5, PNLIPRP2,
PNLIP, SLC27A1, LIPC, CPT2, LIPA, APOE, LPL, CES1, APOC3

Gene set: TG(22:2(13Z,16Z)/20:0/22:6(4Z,7Z,10Z,13Z,16Z,19Z))
Link: http://www.hmdb.ca/metabolites/HMDB54389
